Phenotype: Type B brachydactyly
Species: Homo sapiens
Database: Human Phenotype Ontology gene annotations
Identifier: HP:0005831
Parent terms: is a Brachydactyly

Genes with this phenotype in their diseases (2):
- NOG (noggin): Brachydactyly type B2 (ORPHA:140908, very frequent)
- ROR2 (ROR family WNT receptor 2): brachydactyly type B1 (OMIM:113000)
